PHENCYCLIDINE
Homo sapiens, Probes & Drugs

Targets (24):
- GRIN2A (glutamate ionotropic receptor NMDA type subunit 2A): biochemical pActivity 7.64
- KCNH2 (potassium voltage-gated channel subfamily H member 2): biochemical pActivity 4.92
- SIGMAR1 (sigma receptor chaperone 1): biochemical pActivity 5.99
- GRIN2B (glutamate ionotropic receptor NMDA type subunit 2B): biochemical pActivity 7.64
- SLC6A3 (solute carrier family 6 member 3): biochemical pActivity 5.58
- BCHE (butyrylcholinesterase): biochemical pActivity 6.28
- CHRM1 (cholinergic receptor muscarinic 1): biochemical pActivity 5.04
- GRIN3A (glutamate ionotropic receptor NMDA type subunit 3A): biochemical pActivity 7.64
- PRCP (prolylcarboxypeptidase): biochemical pActivity 7.04
- OPRD1 (opioid receptor delta 1): cellular pActivity 6.02
- CHRM3 (cholinergic receptor muscarinic 3): biochemical pActivity 5.04
- CHRM5 (cholinergic receptor muscarinic 5): biochemical pActivity 5.04
- CYP2B6 (cytochrome P450 family 2 subfamily B member 6): biochemical pActivity 5.0
- HTR3A (5-hydroxytryptamine receptor 3A): biochemical pActivity 6.06
- CHRNA1 (cholinergic receptor nicotinic alpha 1 subunit): biochemical pActivity 6.08
- GRIN2D (glutamate ionotropic receptor NMDA type subunit 2D): biochemical pActivity 7.64
- CHRM2 (cholinergic receptor muscarinic 2): biochemical pActivity 5.04
- GRIN3B (glutamate ionotropic receptor NMDA type subunit 3B): biochemical pActivity 7.64
- SLC6A4 (solute carrier family 6 member 4): biochemical pActivity 5.38
- GRIN1 (glutamate ionotropic receptor NMDA type subunit 1): biochemical pActivity 7.64
- SLC6A2 (solute carrier family 6 member 2): biochemical pActivity 4.92
- CHRM4 (cholinergic receptor muscarinic 4): biochemical pActivity 5.04
- OPRM1 (opioid receptor mu 1): cellular pActivity 5.2
- GRIN2C (glutamate ionotropic receptor NMDA type subunit 2C): blocker; biochemical pActivity 7.11
